brassinosteroid mediated signaling pathway
Arabidopsis thaliana, Gene Ontology annotations

The series of molecular signals mediated by the detection of brassinosteroid.

Identifier: GO:0009742
Synonyms: brassinosteroid mediated signalling
Parent terms: is a cell surface receptor signaling pathway; is a steroid hormone receptor signaling pathway; part of cellular response to brassinosteroid stimulus
Aspect: biological process
Evidence codes: IBA biological aspect of ancestor; IDA direct assay; IEA electronic annotation; IEP expression pattern; IGI genetic interaction; IMP mutant phenotype; IPI physical interaction

Genes annotated directly (48):
- BSK4 (kinase with tetratricopeptide repeat domain-containing protein): involved in, IMP PMID:23496207; IEA; IBA
- AT2G42080 (Chaperone DnaJ-domain superfamily protein): acts upstream of or within, IMP PMID:23494613
- BIM1 (basic helix-loop-helix (bHLH) DNA-binding superfamily protein): acts upstream of or within, IGI with BES1 PMID:15680330 | involved in, IBA
- SERK1 (somatic embryogenesis receptor-like kinase 1): acts upstream of or within, IMP PMID:18667726; IGI with SERK4, BAK1 PMID:22253607 | involved in, IBA
- SKdZeta (SHAGGY-related protein kinase dZeta): acts upstream of or within, IPI with BZR1 PMID:17873094 | involved in, IBA
- BSK7 (kinase with tetratricopeptide repeat domain-containing protein): involved in, IMP PMID:23496207; IEA; IBA
- BRI1 (Leucine-rich receptor-like protein kinase family protein): acts upstream of or within, IMP PMID:19124768; IEP PMID:9298904 | involved in, IEA
- OPS (LOW protein: UPF0503-like protein, putative (DUF740)): involved in, IGI with BIN2 PMID:37638229
- BRH1 (brassinosteroid-responsive RING-H2): involved in, IMP PMID:28887625
- YUC8 (Flavin-binding monooxygenase family protein): acts upstream of or within, IGI with BRI1 PMID:19995721
- AIF1 (AtBS1(activation-tagged BRI1 suppressor 1)-interacting factor 1): acts upstream of or within, IGI with BRI1 PMID:20023194 | involved in, IBA
- IWS1 (Transcription elongation factor (TFIIS) family protein): acts upstream of or within, IMP PMID:20139304 | involved in, IEA; IBA
- GRF2: acts upstream of or within, IPI with BZR1 PMID:17681130
- GCR1 (G-protein-coupled receptor 1): involved in, IMP PMID:15181210
- BZR1 (Brassinosteroid signaling positive regulator (BZR1) family protein): acts upstream of or within, IMP PMID:11970900 | involved in, IEA; IBA
- TTL3 (tetratricopetide-repeat thioredoxin-like 3): acts upstream of or within, IMP PMID:19000166
- BIL4 (Bax inhibitor-1 family protein): acts upstream of or within, IEP PMID:19202280; IMP PMID:19202280
- BPG2 (P-loop containing nucleoside triphosphate hydrolases superfamily protein): acts upstream of or within, IMP PMID:19919572 | involved in, IMP PMID:19919572; IBA
- AT1G67160 (F-box/kelch-repeat protein, putative (DUF295)): acts upstream of or within, IGI with AT1G67160, AT3G03730, AT4G12810, AT4G12820 PMID:28575660 | involved in, IBA
- BES1 (Brassinosteroid signaling positive regulator (BZR1) family protein): acts upstream of or within, IGI with BIN2 PMID:12007405 | involved in, IMP PMID:24981610; IEA; IBA
- SERK4 (somatic embryogenesis receptor-like kinase 4): acts upstream of or within, IGI with BRI1 PMID:20108170; IGI with SERK1, BAK1 PMID:22253607 | involved in, IBA
- BRS1 (alpha/beta-Hydrolases superfamily protein): acts upstream of or within, IGI with BRI1 PMID:11320207 | involved in, IBA
- AT4G12810 (F-box family protein): acts upstream of or within, IGI with BZR1 PMID:28575660 | involved in, IBA
- BSK5 (kinase with tetratricopeptide repeat domain-containing protein): involved in, IMP PMID:18653891; IEA; IBA
- TTL: acts upstream of or within, IMP PMID:15319482
- BSK2 (BR-signaling kinase 2): acts upstream of or within, IDA PMID:18653891 | involved in, IEA; IBA
- BIA1 (HXXXD-type acyl-transferase family protein): acts upstream of or within, IMP PMID:22956280 | involved in, IBA
- BIN2 (Protein kinase superfamily protein): acts upstream of or within, IMP PMID:11553730 | involved in, IBA
- BSK8 (kinase with tetratricopeptide repeat domain-containing protein): involved in, IMP PMID:23496207; IEA; IBA
- AT4G12820 (F-box/kelch-repeat protein, putative (DUF295)): acts upstream of or within, IGI with AT1G67160, AT3G03730, AT4G12810, AT4G12820 PMID:28575660 | involved in, IBA
- GRF10 (general regulatory factor 10): acts upstream of or within, IPI with BZR1 PMID:17681130
- GF14 PHI (GF14 protein phi chain): acts upstream of or within, IPI with BZR1 PMID:17681130
- AT3G03730 (F-box/kelch-repeat protein, putative (DUF295)): acts upstream of or within, IGI with AT1G67160, AT3G03730, AT4G12810, AT4G12820 PMID:28575660
- GRF6: acts upstream of or within, IPI with BZR1 PMID:17681130
- EXO (Phosphate-responsive 1 family protein): acts upstream of or within, IMP PMID:15063727
- SERK2 (somatic embryogenesis receptor-like kinase 2): acts upstream of or within, IMP PMID:22253607 | involved in, IBA
- BSK6 (kinase with tetratricopeptide repeat domain-containing protein): involved in, IMP PMID:23496207; IEA; IBA
- BS1 (activation-tagged BRI1(brassinosteroid-insensitive 1)-suppressor 1): acts upstream of or within, IGI with BRI1 PMID:20023194 | involved in, IBA
- AT4G30410 (sequence-specific DNA binding transcription factor): involved in, IMP PMID:24505057; IBA
- VIK (VH1-interacting kinase): acts upstream of or within, IMP PMID:19000166
- BSK3 (BR-signaling kinase 3): acts upstream of or within, IMP PMID:18653891 | involved in, IMP PMID:23496207; IMP PMID:31147541; IEA; IBA
- AT5G10310 (EPIDERMAL PATTERNING FACTOR-like protein): involved in, IGI with BZR1 PMID:36748257; IBA
- ROC1 (rotamase CYP 1): acts upstream of or within, IGI with PHYA PMID:22463079
- GSK1 (GSK3/SHAGGY-like protein kinase 1): acts upstream of or within, IPI with BZR1 PMID:17873094 | involved in, IBA
- BSK1 (BR-signaling kinase 1): acts upstream of or within, IDA PMID:18653891 | involved in, IEA; IBA
- GRF8: acts upstream of or within, IPI with BZR1 PMID:17681130
- BAK1 (BRI1-associated receptor kinase): acts upstream of or within, IMP PMID:18667726; IGI with SERK1, SERK4 PMID:22253607 | involved in, IBA
- BRL2 (BRI1-like 2): acts upstream of or within, IMP PMID:19000166 | involved in, IEA

Genes annotated directly: involved in, IEA (11):
AT2G17160, AT4G11845, BEH1, BEH2, BEH3, BEH4, BSL1, BSL2, BSL3, BSU1, IWS2

Genes annotated directly: involved in, IBA (18):
AT1G10110, AT1G24420, AT3G13898, AT3G26040, AT3G30280, AT4G15390, AT5G23970, AT5G47950, AT5G47980, BNQ2, BNQ3, KDR, P1R1, PRE1, PRE5, scpl22, scpl23, SERK5

Genes annotated directly: involved in, IEA; IBA (5):
BSK9, SSP, AT2G17170, BSK10, BSK11

Shown not to apply (1):
- NOXY2 (uncharacterized protein): involved in, IMP PMID:26417008
